# positive regulation of heart contraction (GO:0045823)

Organism: Rattus norvegicus
Source: miEAA, GO Annotations indirect mature

microRNAs (2):
rno-miR-200a-3p, rno-miR-30e-5p
